Hepatitis C virus (isolate EUHK2): curated Gene Ontology annotations
Source: UniProt-GOA
Evidence codes: ISS sequence or structural similarity

host cell cytoplasm (cellular component, GO:0030430)
- O39927 (Genome polyprotein): located in, ISS

host cell endoplasmic reticulum membrane (cellular component, GO:0044167)
- O39927: located in, ISS

host cell lipid droplet (cellular component, GO:0044186)
- O39927: located in, ISS

host cell mitochondrial membrane (cellular component, GO:0044191)
- O39927: located in, ISS

host cell mitochondrion (cellular component, GO:0033650)
- O39927: located in, ISS

host cell nucleus (cellular component, GO:0042025)
- O39927: located in, ISS

host cell plasma membrane (cellular component, GO:0020002)
- O39927: located in, ISS

ATP hydrolysis activity (molecular function, GO:0016887)
- O39927: enables, ISS

ribonucleoside triphosphate phosphatase activity (molecular function, GO:0017111)
- O39927: enables, ISS
